GO term: lipid catabolic process
Species: Arabidopsis thaliana
Database: Gene Ontology annotations
Description: The chemical reactions and pathways resulting in the breakdown of lipids, compounds soluble in an organic solvent but not, or sparingly, in an aqueous solvent.
Identifier: GO:0016042
Synonyms: lipid breakdown; lipid catabolism; lipid degradation; lipolysis
Parent terms: is a lipid metabolic process; is a catabolic process
Child terms with annotated genes: steroid catabolic process (2); isoprenoid catabolic process (27); fatty acid catabolic process (41); phospholipid catabolic process (21); glycolipid catabolic process (4); sphingolipid catabolic process (10); glycerolipid catabolic process (6)
Aspect: biological process
Evidence codes: IBA biological aspect of ancestor; IDA direct assay; IEA electronic annotation; IMP mutant phenotype

Genes annotated directly (4):
- SDP1-LIKE (sugar-dependent 1-like protein): involved in, IDA PMID:19136267
- ABCD1 (peroxisomal ABC transporter 1): involved in, IMP PMID:12065405
- AT4G13550 (putative triglyceride lipase): acts upstream of or within, IMP PMID:29967047 | involved in, IBA
- PLDALPHA3 (phospholipase D alpha 3): acts upstream of or within, IMP PMID:18364466

Genes annotated directly: involved in, IEA (13):
AT4G34930, AT4G38690, AT4G36945, AT3G14075, AT4G00500, AT4G16070, PLA2-ALPHA, AT1G13680, AT3G49050, AT5G37710, AT1G33270, AT4G34920, AT1G49740

Further genes annotated to more specific terms (102):
ACX1 ACX2 ACX3 ACX4 ACX5 ACX6 AGL15 AIM1 ASAT1 AT1G01710 AT1G07380 AT1G18720 AT1G22190 AT1G33700 AT1G36060 AT1G36580 AT1G74440 AT2G07640 AT2G31690 AT2G38010 AT3G06690 AT3G24180 AT4G00520 AT4G10060 AT4G16800
AT4G19860 AT5G11240 AT5G17380 AT5G49900 AT5G58660 AT5G58980 ATGA2OX1 ATGA2OX3 bHLH093 CCD1 CCD7 CCD8 CHY1 CYP707A1 CYP707A2 CYP707A3 CYP707A4 DCI1 DOX1 DPL1 DSEL ECH2 ECHIA ECI1 ETFALPHA
ETFBETA GA2OX2 GA2OX4 GA2OX6 GA2OX8 GDPD2 GDPD3 HCD1 IBR10 IBR3 KAT5 MFP2 NCED2 NCED3 NCED4 NCED5 NCED6 NCED9 NPC1 NPC2 NPC4 NPC5 NPC6 PEX1 PEX10
PEX12 PEX13 PEX4 PEX6 PKT3 PKT4 PLDALPHA1 PLDALPHA2 PLDBETA1 PLDBETA2 PLDDELTA PLDEPSILON PLDGAMMA1 PLDGAMMA2 PLDGAMMA3 PLDP1 PLDP2 PNC1 PNC2 PSAT1 REF6 SCP2 SDP1 SDRB SRG3
TED3 UGT71B6
